Gene list: PMC10363146-41598 2023 38681 MOESM1 ESM.pdf-444-ATF3 ATF3
Species: Homo sapiens
Database: Enrichr library Rummagene transcription factors
Study: PMC10363146
Set type: gene sets mined from supplementary tables of open-access papers
Resource: https://rummagene.com/

Genes (12):
DLC1, EFTUD2, IL1RAPL1, MAP4K4, MSL1, STAMBP, SV2C, TAF5, TEX10, TNKS2, UIMC1, WEE1
